abnormal neuronal stem cell self-renewal
Mus musculus, Mouse Genome Informatics, Mammalian Phenotype annotations of single-gene genotypes

any anomaly in the process by which stem cells divide and proliferate to make more stem cells, perpetuating the stem cell pool; self-renewal is division with maintenance of the undifferentiated state

Identifier: MP:0012205
Synonyms: abnormal neural stem cell proliferation; abnormal neural stem cell self-renewal; abnormal neuronal stem cell proliferation
Parent terms: is a abnormal neuronal stem cell physiology
Child terms with annotated genes: increased neuronal stem cell self-renewal (3); decreased neuronal stem cell self-renewal (9)

Genes whose perturbation gives this phenotype (1):
- Thoc2 (THO complex 2): Thoc2<em1Gecz>/Y PMID:38331934

Further genes annotated to more specific terms (12):
- Col1a1 (collagen, type I, alpha 1)
- Dnmt1 (DNA methyltransferase 1)
- Ecrg4 (ECRG4 augurin precursor)
- Eid1 (EP300 interacting inhibitor of differentiation 1)
- Fut9 (fucosyltransferase 9)
- Igf2bp1 (insulin-like growth factor 2 mRNA binding protein 1)
- Mir582 (microRNA 582)
- Ptprt (protein tyrosine phosphatase receptor type T)
- Septin14 (septin 14)
- Supt16 (SPT16, facilitates chromatin remodeling subunit)
- Trim71 (tripartite motif-containing 71)
- Vcp (valosin containing protein)
